GTEx eQTL 2025
Organism: Homo sapiens
Source: Harmonizome
Significance values for all gene-SNP pairs testing likelihood that SNP affects gene expression

MAB21L4 (chr2_240896921_T_C_b38; SNP on Chromosome 2 (Genotype Tissue Expression, rs10933517))
CCN6 (chr6_112054686_A_G_b38; SNP on Chromosome 6 (Genotype Tissue Expression, rs2280152))
CELSR1 (chr22_46463106_G_C_b38; SNP on Chromosome 22 (Genotype Tissue Expression, rs3788696))
SIRAL2 (chr22_45411657_G_C_b38; SNP on Chromosome 22 (Genotype Tissue Expression, rs62231146))
TUBG2 (chr17_42649457_T_C_b38; SNP on Chromosome 17 (Genotype Tissue Expression, rs4793066))
C1QTNF4, MTCH2 (chr11_47465333_C_T_b38; SNP on Chromosome 11 (Genotype Tissue Expression, rs1317149))
SLC28A2 (chr15_45281291_G_C_b38; SNP on Chromosome 15 (Genotype Tissue Expression, rs6493144))
B3GALT5 (chr21_39633951_T_C_b38; SNP on Chromosome 21 (Genotype Tissue Expression, rs666085))
DNAH7 (chr2_196079609_G_A_b38; SNP on Chromosome 2 (Genotype Tissue Expression, rs1519611))
TVP23B (chr17_18776748_G_C_b38; SNP on Chromosome 17 (Genotype Tissue Expression, rs67053020))
NBAS (chr2_15402035_A_G_b38; SNP on Chromosome 2 (Genotype Tissue Expression, rs6733647))
PMM1 (chr22_41584888_T_C_b38; SNP on Chromosome 22 (Genotype Tissue Expression, rs4481089))
AP1S2 (chrX_15821912_C_T_b38; SNP on Chromosome X (Genotype Tissue Expression, rs2238919))
KIAA0319 (chr6_24646963_A_T_b38; SNP on Chromosome 6 (Genotype Tissue Expression, rs1883593))
YEATS4 (chr12_69359815_C_T_b38; SNP on Chromosome 12 (Genotype Tissue Expression, rs622656))
FOXJ2 (chr12_8058041_A_G_b38; SNP on Chromosome 12 (Genotype Tissue Expression, rs2072449))
LZIC (chr1_9943262_G_A_b38; SNP on Chromosome 1 (Genotype Tissue Expression, rs1234694))
GCC2 (chr2_108421570_C_T_b38; SNP on Chromosome 2 (Genotype Tissue Expression, rs13022595))
GATD3, PWP2 (chr21_44067413_T_G_b38; SNP on Chromosome 21 (Genotype Tissue Expression, rs2838482))
VAV3 (chr1_107832080_A_C_b38; SNP on Chromosome 1 (Genotype Tissue Expression, rs17020146))
MAP3K19 (chr2_135342903_A_G_b38; SNP on Chromosome 2 (Genotype Tissue Expression, rs4954242))
ARMC1 (chr8_65571792_G_A_b38; SNP on Chromosome 8 (Genotype Tissue Expression, rs56887087))
ITPK1 (chr14_93092108_G_T_b38; SNP on Chromosome 14 (Genotype Tissue Expression, rs71430783))
IL1RAPL1 (chrX_28847457_T_C_b38; SNP on Chromosome X (Genotype Tissue Expression, rs5943562))
CATSPERB (chr14_91828508_C_T_b38; SNP on Chromosome 14 (Genotype Tissue Expression, rs4900089))
IGHMBP2 (chr11_68888609_T_C_b38; SNP on Chromosome 11 (Genotype Tissue Expression, rs686390))
LRRC61 (chr7_150320125_A_G_b38; SNP on Chromosome 7 (Genotype Tissue Expression, rs2159236))
POMT1 (chr9_131508571_C_T_b38; SNP on Chromosome 9 (Genotype Tissue Expression, rs10901063))
MYBPHL (chr1_109306522_T_C_b38; SNP on Chromosome 1 (Genotype Tissue Expression, rs417270))
FYB1 (chr5_39169362_TC_T_b38; SNP on Chromosome 5 (Genotype Tissue Expression, rs34927243))
